FIGLA (folliculogenesis specific bHLH transcription factor)
Homo sapiens, ChEA3 tissue library, ovary

Content: genes co-expressed with the factor in samples of this tissue

Co-expressed genes (300):
GCM2, AC103563.2, KRT18P2, RP13-254B10.1, RP11-101E5.2, TRIM80P, RP11-501H19.2, RP11-554D14.1, RBM22P5, CNBD2, GPR55, RP11-45M22.4, GPR15, ACTG1P24, TEX12, DUSP26, ST6GALNAC6, RUFY4, CDK9, SPRED3, CH17-12M21.1, HNRNPA3P7, LRRC74A, CYP46A1, CTB-118P15.3,
STX1B, FCGR2C, TSPOAP1, GOLGA8K, MST1, TLDC2, TBC1D3E, CLEC4F, NECAB1, EEF1DP2, DRD5, TRAV22, RP11-667M19.5, OR6R2P, SHCBP1L, DLGAP2, RP11-170N16.1, CD44, OR2AG1, RAB5C, ZNF90P3, NEK10, KRT8P44, CAPN14, METTL21C,
CRYM, RP11-520P18.1, AC027612.6, SCN2A, PRODH, KCNJ16, TAL2, WNT2B, GAL3ST1, LPGAT1, GDI1, MRPS11P1, GUCY2EP, CSPG4P3Y, ZSCAN5B, CEP164, RBP3, CSPG4P4Y, RP1, RPL38P4, FMO6P, NANOGP8, OR7E66P, STRCP1, AC104131.1,
SLC17A3, HLA-DRB8, SLC17A1, CNTNAP3P2, AC243756.1, ERVFRD-1, TMEM273, ZDHHC22, SHROOM1, EPPIN-WFDC6, RP11-104D21.2, RP11-632K20.6, CTD-3116E22.6, BFSP1, ABITRAMP1, CPA6, CTD-2114J12.1, PPP1R3G, SULT1C4, EFHC2, RP11-438L7.3, ATP5F1AP1, NEURL1, VN2R1P, BMS1P9,
PKD2L1, CYP2C60P, MTCO3P24, NEURL3, MIR9-1HG, INTS4, ITGAD, CYP2C18, RP11-321E2.7, CTD-2299I21.1, KRT26, RP11-367J7.4, AWAT1, BTBD16, OR56A3, TRIM51EP, IL9, SPO11, PSMB3P2, CNTNAP3, OR4M1, TPTE2P1, GSTA7P, TARDBPP2, RP11-440D17.1,
WFDC13, IL36B, OR52E2, OR5H7P, KRTAP25-1, SPZ1, CCDC196, OR52W1, POLR2KP2, NLRP14, IFNA4, DEFB115, CD1C, CTD-2537I9.19, SLC15A5, OCM, KRTAP11-1, BMS1P3, IGKV1OR2-118, TRIM43B, FRMPD2B, ATP8B4, ZNF705B, GABRR3, GPR83,
OTOL1, PRAMEF10, OR5BS1, C18orf63, MTND5P8, BMX, OR5H15, LALBA, TOPAZ1, SPANXN3, RP11-144C15.1, BTG4, TMPRSS11F, SPDYE22P, OR56B1, CLDN2, OR51T1, OR51G1, RP11-163O19.1, WFDC9, OR1D2, OR6K6, DNASE2B, SPINT4, PPIAL4F,
LGALS16, BFSP2, ZNF705EP, RP11-119D9.4, CTAGE1, TNNI3K, API5P2, OR4F4, OR4X2, UOX, OR2T6, OR6C3, HORMAD2, OR4C2P, MUC12, TRGJ1, TRGJ2, DEFB109B, PDE6C, GPRC6A, IFNA7, SPATA16, IFNA10, OR52A5, FKBP6,
SAXO1, CIMIP6, IL22, CABS1, PPIAL4E, TAS2R8, OR8B12, CYLC1, GPX5, OR10J1, OR2L5, CTD-2132H18.5, OR56A5, SPDYE7P, OR2AK2, KIR3DL2, OR4C13, SUMO1P1, OR51E1, RP11-137P24.5, OR4H12P, TRIM53CP, BMS1P11, OR4K11P, IL31RA,
PRAMEF33, SMG1P1, RP13-157F18.2, OR56B2, OR4A47, IMPG1, WEE2, KCNK18, DEFB121, SATL1, TCP11X1, OR52I2, OR2M4, OR4X1, OR2W1, SLC5A12, SPRR4, OR10A5, SEMG2, OR52J3, OR10Z1, SMG1P6, NOX3, RP11-404J24.1, SPANXN4,
AC104389.32, OR6Y1, NF1P2, OR4K8P, GPR139, PRAMEF4, BPIFB6, SPAG11A, UBTFL7, OR2T33, LACRT, RP11-9L18.2, CFAP141, OR2J2, OR4K2, RSPO2, CPNE4, DGAT2L6, ZNF705CP, CTD-3187F8.12, NPIPB9, OR4K15, OR4F21, OR6C75, CALCR,
RP11-652G5.2, OR10J3, RHAG, ELSPBP1, ADAD1, IGKV1OR22-5, SEMG1, ACCSL, PLCZ1, ERVV-1, OR1L4, TRIM64C, KRTAP21-1, GLT6D1, TSBP1, OR4C10P, OR7E36P, FABP9, CC2D2B, PTPN20CP, OR13D1, RP11-439M15.1, DEFB119, WASH5P, OR10A4
